igg binding
Homo sapiens, Harmonizome dataset GO Molecular Function Annotations

Interacting selectively and non-covalently with an immunoglobulin of an IgG isotype. (Gene Ontology, GO_0019864)

Link: http://amigo.geneontology.org/amigo/term/GO:0019864
Set type: molecular function
Association: gene-molecular function associations from curated gene annotations
Measurement: association by literature curation

Genes (11):
- FCER1G (Fc epsilon receptor Ig)
- FCGR1A (Fc gamma receptor Ia)
- FCGR1BP (Fc gamma receptor Ib, pseudogene)
- FCGR2A (Fc gamma receptor IIa)
- FCGR2B (Fc gamma receptor IIb)
- FCGR2C (Fc gamma receptor IIc (gene/pseudogene))
- FCGR3A (Fc gamma receptor IIIa)
- FCGR3B (Fc gamma receptor IIIb)
- FCGRT (Fc gamma receptor and transporter)
- PIP (prolactin induced protein)
- UMOD (uromodulin)
